Organism: Homo sapiens
Source: ChEA3 tissue library, pancreas
Content: genes co-expressed with the factor in samples of this tissue

Co-expressed genes (300):
TMEM114, KRTAP21-1, UCP1, STARD3, MUCL1, TCAP, RP11-810K23.10, SDAD1P4, NF1P1, RP11-810K23.9, GPR15, CSN2, OR4N3P, CSN1S2AP, CCN3, LIX1, ENPP3, RP11-294C11.11, PAGE4, ZKSCAN7P1, SYT6, ANKRD26P3, RP11-546M4.1, OR11J5P, ATP5PDP2,
NF1P2, RP11-294C11.7, PRR9, STATH, DKK4, IGHVIII-20-2, DNAH9, APCDD1, TRHDE, HRH3, PRR27, RBFOX1, ATP5PBP5, NKD1, TMEM132C, OR7E101P, OR4N4, RP11-1037D22.1, NF1P9, FGF3, CTC-447K7.1, SMPX, KRTAP6-2, RP11-545E8.1, OLFM3,
ERC2, ASNSP6, CTB-95D12.1, CA4, SLC45A2, ZAP70, AC171558.1, RPS10P21, CTD-2233C11.3, UBE2V1P11, PLCZ1, RP11-290L7.3, SLC26A10P, TPM3P8, HPS4, CHRNA6, GNAL, AC136352.3, RP4-718P11.1, SELENBP1, ODAM, RP11-82O2.2, RGS13, RP11-495P10.4, RP11-185J20.2,
RP11-144C9.1, ANP32BP3, OR11K1P, TTC29, C11orf98P1, GPR37, RIMS3, HSPA12A, NDFIP1P1, RPL6P2, RP11-413N13.1, CRYGN, DKK3, KCNJ5, KRTAP6-3, TATDN2P3, ANKRD20A11P, XIRP2, CDK15, WNT16, ST8SIA2, SGCG, C20orf204, AXIN2, NFAM1,
TWIST2, CYP51A1P3, TBXT, ZNF663P, RASL11B, LSAMP, RP11-1036F1.1, RP11-378I6.2, HEPN1, PGBDF, KCNA10, GRIK4, BSX, TTLL7, ITGA8, WDR86, CLDN5, CPNE6, PRSS56, TMEFF2, RP11-928F19.3, GATA1, PRKCZ, RP11-200A13.3, NBPF20,
RP11-315O8.1, AR, KRTAP22-2, ROBO3, MTND5P40, LINGO1, AC136896.2, IQCH, DEFB136, NTM, AGXT2, CACNA2D3, HOXC4, GAL3ST4, ADRB3, LEF1, SCML1, GRIA1, RBM20, CTD-2218K11.3, POLN, HS3ST4, ASPNAT, RP11-665E10.3, COL6A4P2,
CACNA1S, ACAN, CHCHD4P2, GPX5, ENO1P2, SETP21, CPT1C, RP11-185O21.1, CYP4F29P, TRDJ4, RP11-1236K1.11, LRCOL1, NKAIN2, RHOT1P2, GAS2L2, ARMC5, HOXC5, RAPGEF3, RPL5P19, HMGB1P29, APBA2, AC005178.1, ANKFN1, HEY1, KREMEN1,
DCHS2, PDE2A, AC092421.1, RP11-627D16.2, RP11-528M18.3, OSBPL6, PDXK, COLGALT2, FLT3LG, CASS4, LAMP5, RP11-11L12.2, KCNMB4, NTNG2, REEP1, MYH7B, RP11-428I12.1, CSNK2A3, CACNA1I, RP11-75N20.2, SHOX2, ISM1, RPL12P48, B4GALT4, MPPED2,
GRAMD4P5, NXPH3, HYI, CH17-431G21.1, DDAH2, NHS, SLC9A2, RP11-814E24.1, RBMY2JP, RP4-655L22.5, WFIKKN2, PSD2, KIF21B, ADAM20P3, PIP4K2B, KCNH3, RPL7P40, CRLS1, GABRG3, C22orf31, AJAP1, RP11-32B5.1, TRDC, TENM2, RUNX2,
RP11-180I4.1, SYTL2, TBX5, ZNF334, ARHGEF25, TRAJ58, IGKV6-21, CHL1, ANKRD24, PLAAT4, TSPAN5, PNISR, TGFB2, RPL38P4, MMP28, OR7E97P, RP11-294C11.3, ZMAT4, AMHR2, CNTNAP3B, RP11-64D22.5, RP11-294C11.8, RP13-228J13.6, MPZL2, OR4H6P,
ACTN2, RP11-1081M5.3, GRAPL, CTD-2138O14.1, JAM2, NOTUM, IGHVII-1-1, RP11-762N20.1, RASL10B, USP11, AFAP1L1, TMEM74B, HEY2, TSPAN14, HDAC1P1, FIBCD1, SSPOP, SYNRG, SP5, PDZD4, AP000567.27, RPL7P43, NPBWR1, TCN2, ACAP1,
RP11-64K10.1, CH17-8C20.4, SDR42E1P4, TNFRSF19, PRORP, PCDH7, DDX52, CEP112, KRT19, GARNL3, GSDMC, TCF7, SPOCK1, LRRIQ3, SLC16A4, TRIM60P19, SDK2, RNF183, UACA, RNF17, AK4P2, CAPS, OR52B6, EMID1, GALNT5

Transcription factor: DMRT2 (doublesex and mab-3 related transcription factor 2)
